Organism: Homo sapiens
Source: GenCC gene-disease validity submissions

Genes (1):
- AP1G1 (adaptor related protein complex 1 subunit gamma 1): strong (autosomal recessive, Labcorp Genetics (formerly Invitae)) PMID:34102099; limited (autosomal recessive, G2P) PMID:34102099

Disease: Usmani-Riazuddin syndrome, autosomal recessive
Identifier: MONDO:0859196
